# s6k

Organism: Homo sapiens
Source: Harmonizome dataset GeneRIF Biological Term Annotations
Set type: biological term
Association: gene-biological term associations from literature-supported statements describing functions of genes
Measurement: association by literature curation

Genes (12):
MTOR, RPS6KB1, RPS6KB2, TERT, NR1I2, STK25, RPS6KA1, TGFA, CCT2, AKT1, SMPD3, EIF4B
